GO term: nuclear pore cytoplasmic filaments
Species: Aspergillus nidulans FGSC A4
Database: Gene Ontology annotations
Description: Filamentous extensions on cytoplasmic face of the nuclear pore complex (NPC). In S. cerevisiae, Nup159p, Nup82p, and Nup42p contribute to the cytoplasmic filaments. In vertebrates, Nup358 is a major component.
Identifier: GO:0044614
Synonyms: cytoplasmic fibers of the NPC; cytoplasmic fibers of the nuclear pore complex
Parent terms: is a nuclear protein-containing complex; part of nuclear pore
Aspect: cellular component
Evidence codes: IBA biological aspect of ancestor; IEA electronic annotation

Genes annotated directly (3):
- ANIA_05627 (protein sonB): part of, IBA
- dbp5 (ATP-dependent RNA helicase DBP5): part of, IEA
- ANIA_01157 (protein gle1): part of, IBA
